Gene list: PMC2647614__F2
Species: Homo sapiens
Database: Harmonizome dataset PFOCR Pathway Figure Associations 2023
Description: Novel Insights into Lung Transplant Rejection by Microarray Analysis (Pathway Figure Optical Character Recognition, )
Study: PMC2647614
Link: https://pfocr.wikipathways.org/figures/PMC2647614__F2.html
Set type: pathway

Genes (13):
IL4R IL2 MET THBS1 CD28 SET IL2RA IL4 VTN IL2RB THBS3 LCK IL5
